Pulmonary alveolar cell Type 2, Lung
Homo sapiens, CellMarker 2.0

Papers: Unveiling COVID-19-associated organ-specific cell types and cell-specific pathway cascade. Briefings in bioinformatics 2020 (PMID 32968798)
Tissue: Lung
Condition: normal

Marker genes (1):
- ACE2 (angiotensin converting enzyme 2): experiment (PMID 32968798)
